Organism: Homo sapiens
Source: Enrichr library CellMarker 2024
Set type: marker genes of a cell type
Resource: http://bio-bigdata.hrbmu.edu.cn/CellMarker/

Genes (17):
- ALCAM (activated leukocyte cell adhesion molecule)
- CD14 (CD14 molecule)
- CD163 (CD163 molecule)
- CD34 (CD34 molecule)
- CD40 (CD40 molecule)
- CD44 (CD44 molecule (IN blood group))
- CD53 (CD53 molecule)
- CD74 (CD74 molecule)
- CDH5 (cadherin 5)
- ITGB1 (integrin subunit beta 1)
- MCAM (melanoma cell adhesion molecule)
- NT5E (5'-nucleotidase ecto)
- PECAM1 (platelet and endothelial cell adhesion molecule 1)
- PROM1 (prominin 1)
- PTPRC (protein tyrosine phosphatase receptor type C)
- THY1 (Thy-1 cell surface antigen)
- VCAM1 (vascular cell adhesion molecule 1)

Set: Mesenchymal Stem Cell Ligament Human
